NETO1 (Homo sapiens): relations recorded in curated interaction databases

NETO1 interacts with APP (BioGRID) [PMID 23621516]; BAG3 (BioGRID) [PMID 23824909]; CHRNB2 (BioGRID) [PMID 33961781]; GRIN1 (BioGRID) [PMID 23621516]; GRIN2A (BioGRID) [PMID 23621516]; GRIN2B (BioGRID) [PMID 23621516]; HNRNPL (BioGRID) [PMID 28611215]; NUP43 (BioGRID) [PMID 26912792]; RSPH1 (IntAct) [PMID 35914814].